Disease: Hypertrophic nerve changes
Species: Homo sapiens
Database: DisGeNET, all sources
UMLS: C1832776
Class: Finding

Score 0.1 to 0.3 (6):
- EGR2 (early growth response 2)
- MPZ (myelin protein zero)
- PMP22 (peripheral myelin protein 22)
- LITAF (lipopolysaccharide induced TNF factor)
- GDAP1 (ganglioside induced differentiation associated protein 1)
- PRX (periaxin)
